regulation of miRNA processing
Macaca mulatta, Gene Ontology annotations

Any process that modulates the frequency, rate or extent of microRNA processing.

Identifier: GO:1903798
Synonyms: regulation of gene silencing by miRNA, production of miRNAs; regulation of microRNA-mediated gene silencing, production of microRNAs
Parent terms: is a regulation of regulatory ncRNA processing
Regulates: regulates miRNA processing
Child terms with annotated genes: negative regulation of miRNA processing (3); positive regulation of miRNA processing (4); regulation of pre-miRNA processing (3); regulation of primary miRNA processing (4)
Aspect: biological process
Evidence codes: IEA electronic annotation

Genes annotated directly (1):
- TARBP2 (TARBP2 subunit of RISC loading complex): involved in, IEA

Further genes annotated to more specific terms (7):
BMP4, DGCR8, LIN28B, STAT3, TGFB1, TRUB1, ZC3H10
